Age Of Onset
Homo sapiens, Enrichr library PhenGenI Association 2021

Set type: genes mapped to variants associated with a trait
Resource: https://www.ncbi.nlm.nih.gov/gap/phegeni

Genes (446):
RELN, JKAMPP1, JCAD, HAND1, ZNF813, FGFR3P2, HERC2, ARL2BPP7, LOC102724484, UBBP1, LOC652276, RPL5P19, MIR6082, NKAIN3, OLA1, MIR4268, RPL7P23, MIR3660, ADAM17, FZD6, PURPL, GCFC2, RPL10P13, UTP20, COL25A1,
ZCCHC10, DST, FOXN2, SUPT3H, PNPLA7, MICAL2, PHKG1P3, CASC6, HSPA8P5, COL12A1, CD300LG, OSBPL6, TCAM1P, FOXE1, SNRPD2P1, ANKS1B, SUMF1, ST3GAL3, CDH19, RFPL4AP5, PTPRF, STRADA, INHCAP, LOC101928948, LYPLA1P1,
FUCA1P1, LARS1, MARK2P15, RPL7AP40, MYO16, RPL7P38, LOC101926942, RANP6, DYNLL1P4, RAF1P1, HNRNPA1P39, SLC28A3, TCF24, SALL4P5, FAM241B, SCEL, RPS2P24, CIMIP4, PCDH17, TMC5, L3MBTL4, ARF4P4, FAM181A-AS1, TMEM132C, NMNAT1P2,
FAM193B, FAM81A, MLN, CST13P, RPL39P30, RPL26P32, HMGN2P33, CRBN, TRMO, PUM3, HLA-DQB1, HYI, AHCYP3, RPL12P37, LINC00877, KCNV2, RNA5SP220, SLC16A9, ZNF703, CEBPB, NPAS2, MRPL50P4, KCNN2, CKS1BP2, RBFOX1,
LINC00895, RPEP2, FBXO8, G3BP1, LSAMP, RBMXP2, COX6CP2, HTR1B, MGST2, HNRNPRP2, LHFPL2, LOC646241, RNU6-67P, ATF6, LINC01016, AXDND1, RPL30P9, RPL12P24, NANOGNBP1, MRPS35P3, LAMP1, MTND2P21, ABCA8, KDM4A, AGBL1,
RPS27AP11, VPS13A-AS1, SDHDP3, RPL22P7, ALOX12P2, FTH1P24, ITSN2, CHN2, SFTA1P, ARVCF, MRPL2P1, RPS15AP34, DSG3, MAP3K21, SLC6A9, LAMA1, KLHDC1, HIGD1AP2, GRIP1, MIR3141, ZNF407, FAM181A, EYA4, OCA2, DAB1,
SOBP, DNAJA1P1, VN1R43P, PRRG4, NRG3, NR3C2, RNA5SP43, COL18A1, AKAP8P1, CSTP2, PHB1P14, SOCS5P5, CD24, CIR1P1, CCDC89, ADCYAP1R1, PA2G4, UBXN11, LINC01243, OVCH1-AS1, MTND3P4, LINC-ROR, RPL7AP23, RNA5SP63, KDM1B,
MTND5P5, ERCC6L2-AS1, PHLDA1, PRR16, AHNAK, FGF10, RPS2P1, MIR587, LOC101928823, SMARCE1P4, PCSK5, LINC00615, HRK, LINC00618, WAC, VN1R42P, SETP6, KHDRBS2, PLPPR4, RPL18P7, RANP7, SORCS3, PROK2, AHCYL1, IQUB,
PPP4R3A, NR3C1, AICDA, LINGO2, IMPG1, CASZ1, LINC02694, EMC10, ARL15, HMGB3P12, CNEP1R1, SGCD, GGACT, PLPPR5, SGK1, DLX5, ACKR3, RNA5SP189, LINC01111, MIR5011, LINC01550, F2R, RPL34P29, FOXL1, HMGB3P25,
MAPRE1P2, SLC37A1, ZNF862, RAB38, ACSS3, CYB5AP4, OTUD4P1, MRPS36P3, BOD1L2, RPL23AP52, KRT18P3, SEC11C, FAM177A1P1, EIF4A1P13, TRPS1, DCHS2, HMGN1P31, CST8, PEX14, FAM170A, THSD4, PHF14, KRT18P16, SZT2, SESN3,
BLACE, CFAP20DC, HTR7, CNOT2, LSP1P3, AGMO, LINC01249, LOC400870, DDX25, SLC28A1, LINC00898, LRATD2, COPS8, RNA5SP271, LINC01116, TF, PAPOLG, ITPR2, ALOX12, CADPS2, QSER1, F2RL1, AAK1, TBC1D9, LOC101928704,
MIR4422, ERBB3, ANO3, LINC00917, CTHRC1, DYNLRB2, INSIG1, UBL4B, RBM19, FAT1, MAF, MIR1263, RAB9BP1, ZNF804A, NFE2L3P1, PPP1R21, LOC102724420, PSMA7P1, TRL-TAG3-1, MRPS36P1, NPM1P11, GALNT8, ZBED5-AS1, PDE9A, KCNK1,
CCDC88C, ANKRD44, MYCBP2-AS1, DDX18, TULP4, LOC100506974, SLC18A1, CDKAL1, GYG1P2, LOC101929710, TGFB2, VWA3A, RAB1A, ZNF599, ZNF423, LINC00904, KCNB2, TAC1, ZNF518B, CDK5P1, MEF2C-AS1, RPL34P19, C10orf71, KRT18P66, ATP6V0E1P1,
RPL15P2, RNU6-21P, TMEM182, YTHDC2, NDUFA9, RPS29P6, RPL5P26, NEUROD6, DICER1, RPL21P105, TRPM1, RPL31P31, RPS17P2, AKAP19, SI, EEF1A1P28, LARP1, FENDRR, NCKAP5, LOC101927616, DACH1, MIR3924, SEPTIN5, MPP3, CTAGE16P,
RAB3D, HNRNPA1P4, EN2, SNX9, ARHGEF2, DCAF7, HNF4G, NRXN3, FARP1, GABRG3, ATP5MFP3, ANKRD44-IT1, SPRED2, HSP90AA6P, CUX2P1, TPTE2P3, IFRD1, SH3RF1, CST1, LOC400627, MIR4642, HSPG2, TSPAN16, MRPS35P1, SCML4,
ISCA1P6, APOC1, ADAMTS9-AS2, RPL35AP15, SYNJ1, LINC02393, ANXA10, SMARCD2, ACTR2, RYR2, NDUFS5P4, RABEPKP1, PTPRG, PDCD1LG2, GABRA2, RALYL, RPL36AP40, C8orf44-SGK3, RASGRP1, XPOTP1, MIR3201, RPL29P12, SLC39A8, CCDC192, HMGB3P23,
UCP1, OTOF, MRPS36P2, ALX3, CGNL1, RAC1P2, MTCO3P1, LINC01248, LOC730100, OR4C49P, SUCLA2P2, PMAIP1, F13A1, ARAP2, GOT2P1, HLA-DQA1, KIF5B, REL-DT, OR2BH1P, CDH13, LINC00343, HSPE1P20, THSD7B, TERC, B3GALT1,
TPM1, RPL31P53, SLC16A14P1, TANGO2, HMGB1P29, MIR548AE1, ADAMTSL1, LARGE1, LRRC7, EPHA4, CDH20, COL4A4, ATP5PBP6, HMGN1P22, PUS7P1, NCAM2, OACYLP, PPP1R42, MSH2, SGK3, SIK1
